# retinyl-palmitate esterase activity (GO:0050253)

Organism: Homo sapiens
Source: miEAA, GO Annotations indirect mature

microRNAs (33):
- hsa-miR-106b-5p
- hsa-miR-124-3p
- hsa-miR-1249-5p
- hsa-miR-148b-3p
- hsa-miR-149-3p
- hsa-miR-155-5p
- hsa-miR-17-5p
- hsa-miR-20a-5p
- hsa-miR-20b-5p
- hsa-miR-2277-5p
- hsa-miR-3123
- hsa-miR-335-5p
- hsa-miR-3714
- hsa-miR-3910
- hsa-miR-4479
- hsa-miR-4699-5p
- hsa-miR-4728-5p
- hsa-miR-506-3p
- hsa-miR-519d-3p
- hsa-miR-552-3p
- hsa-miR-5582-5p
- hsa-miR-5739
- hsa-miR-652-3p
- hsa-miR-6785-5p
- hsa-miR-6797-5p
- hsa-miR-6825-5p
- hsa-miR-6883-5p
- hsa-miR-7112-5p
- hsa-miR-744-5p
- hsa-miR-764
- hsa-miR-8074
- hsa-miR-93-5p
- hsa-miR-9500
